# Common wart

Organism: Homo sapiens
Source: DisGeNET, all sources
Class: Disease or Syndrome

Score 0.1 to 0.3 (24):
CD79A, CD79B, ECM1, IGHM, IGLL1, IL7, KRT1, KRT9, KRT16, PIK3CA, PIK3R1, STK4, TCF3, CXCR4, IKBKG, FCN3, CIB1, TMC6, BLNK, LRRC8A, DCLRE1C, DOCK8, CARMIL2, TMC8

Score below 0.1, mostly text-mined (24):
TP53, AKT1, AKT2, ANGPT1, ANGPT2, APOB, BRCA2, CDK9, CDKN1A, CDKN2A, HLA-DRB1, IFNG, IL1A, MCM2, MCM7, MYC, NOTCH4, PCNA, PKHD1, TEK, CD274, IL33, RBM45, H3P10

UMLS: C0043037
